# multicellular

Organism: Homo sapiens
Source: Harmonizome dataset GeneRIF Biological Term Annotations
Set type: biological term
Association: gene-biological term associations from literature-supported statements describing functions of genes
Measurement: association by literature curation

Genes (25):
ITGB1, SEMA3F, NTRK2, CTC1, TP53, CTNNB1, PTK2, MLH1, MCMBP, CDH1, PMS2, ITGA5, WWTR1, PTGS2, CD44, FN1, VTN, FYN, NFKB1, MMP9, PMAIP1, SRC, PIKFYVE, YY1AP1, ESR1
